# MEMBRANE-BOUNDED ORGANELLE

Organism: Homo sapiens
Source: Enrichr library COMPARTMENTS Curated 2025
Set type: proteins located in a subcellular compartment
Resource: https://compartments.jensenlab.org/Search

Genes (1000):
AADAC AARS2 ABCB10 ABCB7 ABCC12 ABCD1 ABHD11 ABHD12 ABHD2 ACBD6 ACER2 ACER3 ACKR1 ACOT8 ACP5 ACRV1 ACSBG1 ACSBG2 ACTRT1 ACY1 ADAM15 ADAM19 ADCK2 ADD2 ADGRF5
ADI1 ADRA1B ADRB1 AFF2 AFG1L AGBL2 AGBL5 AGRP AHDC1 AICDA AIF1 AKAP14 ALG11 ALOX5AP ALPK1 ANAPC13 ANKK1 ANKRD13A ANKRD9 ANO7 ANO9 ANTKMT AP5M1 APBB2 APOBEC3C
APOL2 APOLD1 AQP9 ARFIP1 ARHGAP10 ARHGAP11A ARHGAP11B ARHGEF2 ARMC1 ARMH3 ARRDC2 ARRDC3 ARX ASAP1 ASAP2 ASB10 ASB11 ASCL1 ASCL2 ASCL3 ASGR2 ATE1 ATF7 ATOH7 ATP10A
ATP13A3 ATXN2 AVL9 BAG4 BAZ2B BCAS3 BCL10 BCL2L12 BHMT BIRC2 BLOC1S3 BLOC1S5 BLOC1S6 BLTP3A BLTP3B BNIPL BOLA1 BOLA2B BRD3 BRDT BRPF3 BSCL2 BTK C2CD2L C2CD5
CABP1 CABP2 CABP7 CACNA1A CALCRL CALN1 CAMK1D CAMLG CAMTA2 CAPN3 CARMIL2 CARNMT1 CARS2 CARTPT CASD1 CATIP CATSPERE CATSPERT CATSPERZ CCDC146 CCDC34 CCDC61 CCDC78 CCDC88A CCDC9
CCNB1IP1 CCNF CCNL1 CCNP CCR5 CCR6 CCSAP CD164 CD86 CDAN1 CDIP1 CDK10 CDK11A CDK11B CDK2AP2 CDKN2B CECR2 CELF3 CEP126 CEP41 CEP43 CEP78 CEP83 CETN3 CFAP65
CHFR CIMIP2B CISD3 CLASP1 CLEC16A CLEC18A CLEC18B CLEC18C CLEC2D CLN8 CMA1 CMC2 CMTR2 CNOT12 CNOT6L COA8 COLGALT1 COPS9 CORO1C COX19 CPA4 CPEB2 CPLANE2 CRBN CRHR1
CRY1 CRYGC CRYZL1 CSRNP2 CT55 CTBS CTDNEP1 CTSO CUL5 CUL7 CYBC1 CYGB CYP4F2 CYP4F22 CYP4V2 CYP4Z1 CYREN DAAM1 DAB2IP DAGLA DAO DAOA DAZ1 DCDC2C DCUN1D5
DDX18 DDX27 DDX6 DEFB106A DEFB106B DENND10 DEPDC1 DEPDC5 DEPTOR DERL2 DERL3 DHRS7 DIPK2A DMRT1 DMTN DMWD DMXL2 DNAAF4 DNAAF6 DNAJB8 DNAJC10 DNAJC16 DNER DOK1 DOLK
DONSON DPY19L3 DRAM1 DSCC1 DTNB DTWD1 DTWD2 DUOX1 DUOXA1 DUOXA2 DUS1L DYNAP DYNC1I2 DYNLT3 DZIP1L EARS2 EBF3 EIF4G1 EIF5AL1 EIPR1 ELAVL1 ELOVL4 ELP6 EMC10 EMC2
EMC3 EMC4 EMC6 EMC7 EML3 ENDOV ENKD1 ENPP7 ENTR1 ENTREP1 EPDR1 EPG5 EPHA5 EPHX3 EPPK1 ERC1 ERH ERICH3 ESYT2 ESYT3 ETFRF1 EVI5 EXOC8 EXPH5 FAM161A
FAM170A FAM174B FAM47E-STBD1 FAM53B FAM76B FAM8A1 FAM91A1 FASLG FBXO38 FBXW7 FCHO2 FCMR FER FES FFAR4 FGF10 FGF12 FGFR1 FGFR2 FGFR4 FGFRL1 FIS1 FKBP10 FKBP3 FLT1
FLVCR2 FMC1-LUC7L2 FMR1 FNIP1 FOXD4 FOXE1 FOXE3 FOXI3 FOXL1 FOXR1 FOXRED2 FPGT-TNNI3K FSD1 FTSJ1 FUBP3 G0S2 G6PC1 GABPB2 GABRA2 GADD45B GADD45G GALR2 GALR3 GALT GATC
GCM1 GEMIN6 GEMIN7 GFI1 GIT2 GKN1 GLYATL2 GNB1L GPAT3 GPR135 GPR137 GPR137B GPR137C GPR15 GPR19 GPR61 GPR62 GPR83 GPR85 GPRASP2 GRAMD1A GRAMD4 GRM4 GRM6 GSAP
GSKIP GZMA H1-2 H1-4 H2BW1 H2BW2 HAO2 HAS2 HAS3 HDAC11 HDGFL2 HELQ HESX1 HEXD HINFP HLCS HMGCLL1 HMGN2 HMGXB4 HOPX HOXA5 HOXC12 HOXC13 HOXD12 HRK
HSH2D HTN1 HTN3 IDI1 IER3 IFFO1 IFIH1 IFIT2 IFITM1 IFITM3 IL4I1 INKA1 INPP5K IPO13 IQCF1 IRGC ITGA8 JMJD7 JMJD8 JPT2 KANK1 KANK2 KCNE3 KCNG3 KCNIP4
KCNJ18 KCNK12 KCNK16 KCNRG KCNU1 KCTD5 KIAA0586 KIF12 KIF16B KIF18A KIFBP KIR2DL4 KLHL14 KLHL15 KLHL31 KNTC1 KRTDAP LACRT LAPTM4A LAPTM4B LARGE1 LATS2 LDAF1 LDAH LEPROT
LGALS12 LIPG LMBR1 LMBR1L LMTK2 LMX1B LOC102724428 LOC102724560 LOXL3 LPAR1 LPCAT3 LPP LRRC8A LRRC8E LRRFIP1 LRRTM1 LSM1 LYSET LZTR1 MAB21L2 MACF1 MAD1L1 MAFA MAFB MAGEA1
MAGEA2 MAGEA2B MAPK15 MAPK8IP1 MARCHF4 MARCHF7 MARCHF9 MARVELD2 MBD3L2 MBLAC1 MCRIP1 MCRIP2 MDFIC MEOX2 MEPCE METTL15 METTL16 METTL18 METTL21C METTL4 METTL6 METTL8 METTL9 MFSD8 MICAL1
MICAL2 MICALL1 MIDN MINDY4 MIPOL1 MIURF MMADHC MMD2 MMP2 MMP27 MMUT MN1 MOB4 MON1A MON1B MPC1L MPDU1 MPHOSPH9 MRC1 MRNIP MT1E MT1F MTM1 MTMR4 MTMR6
MTMR9 MTSS1 MUL1 MYEF2 MYLK2 MYO18A MYO18B MYO7A MYOZ1 NAA20 NAA30 NAA60 NAT14 NBAS NCKIPSD NCLN NDUFAF8 NEK3 NEK8 NENF NEUROG3 NOM1 NOMO2 NPAT NPFFR1
NPY2R NRDC NRDE2 NTMT2 NUDT1 NUDT16L1 NUDT3 NUDT6 NUP93 NUPR2 NUS1 OBSL1 OCA2 ODAD2 ODF2L OOEP OR2A4 OR51E2 OSBPL8 OSER1 OTUD5 OTULINL P2RY1 PABPC4 PAGE4
PANO1 PANX1 PAQR4 PATE4 PAWR PAX1 PBX2 PCDH11Y PCID2 PDE4DIP PDLIM2 PDZD8 PER3 PET117 PEX10 PEX11G PEX12 PEX13 PEX16 PEX26 PEX6 PFDN2 PFDN4 PGAP3 PGAP4
PHB2 PHETA1 PHETA2 PHF13 PHF14 PHIP PHLPP1 PIBF1 PIEZO1 PIGB PIGV PIGY PIH1D1 PITX1 PIWIL2 PIWIL3 PLA2G3 PLA2G4B PLAA PLCG1 PLCZ1 PLEKHG4B PLPP2 PLPP3 PML
PNMA1 PNPLA4 PNPT1 POC1A POC1B POFUT1 POU2AF3 PPAN-P2RY11 PPP1CC PPP1R21 PRCD PRDM10 PRDM11 PRICKLE3 PRICKLE4 PRLHR PRR11 PRSS16 PRSS50 PRSS57 PRUNE1 PRX PTK2B PTPN22 PTPRE
PUM3 PURA PUS10 PUS7 PWWP2A PXK PXMP2 PXYLP1 PYROXD1 QKI QRICH2 QRSL1 QTMAN RAB11FIP4 RAB39B RABGAP1L RABL6 RALGDS RALY RAP1GAP RAP2A RAPGEF2 RAPGEF6 RASSF1 RAX
RBM20 RBM33 RBM38 RBM47 RCE1 RDH11 RELCH REP15 RET RETREG3 RFX6 RGS2 RHBDF1 RIPK2 RND3 RNF125 RNF144B RNF25 RNF26 RNF43 RNFT1 ROCK2 ROMO1 ROPN1B RPE65
RPS27L RPUSD3 RSRP1 RTKN2 RTL10 RTTN RUFY4 S100A5 SACK1G SAMD1 SAMD9L SAMSN1 SAV1 SCAMP5 SCAP SCD5 SCLT1 SCML2 SCNN1B SCO1 SCRN1 SCX SCYL1 SDF2 SDF2L1
SELENOF SELENON SELENOO SEPHS1 SEPTIN12 SEPTIN14 SEPTIN5 SEPTIN6 SERAC1 SERPINA5 SERTAD3 SETD4 SGSM1 SGSM2 SGTA SH3BP1 SH3GLB1 SIGMAR1 SIL1 SIMC1 SIRT4 SKOR2 SLC12A1 SLC12A3 SLC16A11
SLC17A3 SLC17A6 SLC22A14 SLC22A17 SLC22A4 SLC25A12 SLC25A25 SLC25A36 SLC25A51 SLC25A52 SLC26A4 SLC26A7 SLC26A8 SLC27A5 SLC2A6 SLC30A1 SLC30A10 SLC31A1 SLC31A2 SLC35A5 SLC35D4 SLC35F1 SLC35G1 SLC37A1 SLC37A3
SLC37A4 SLC38A7 SLC39A14 SLC39A4 SLC39A8 SLC39A9 SLC41A3 SLC45A2 SLC46A1 SLC50A1 SLC52A3 SLC5A7 SLCO1B1 SLFN14 SLIT3 SMCHD1 SMIM14 SMIM22 SMIM26 SMIM29 SMIM30 SMIM45 SNTG1 SNX11 SNX13
SNX30 SNX33 SNX4 SNX7 SORBS1 SOX18 SOX8 SPAAR SPACA7 SPATA16 SPDL1 SPINDOC SPINK2 SPRR2A SPRR2B SPSB3 SPTBN5 SPX SRARP SRP54 SRP72 SRSF1 SSUH2 SSX2IP ST18
ST3GAL2 ST6GALNAC1 STARD13 STARD9 STAU2 STC1 STIM2 STIMATE STK36 STK38 STRA8 STRADB STRN3 STYXL1 SUGCT SULF2 SVEP1 SVIL SYNJ2BP TACR2 TACR3 TANGO2 TAS2R43 TBC1D16 TBC1D25
TBC1D2B TBC1D30 TBC1D31 TBC1D7 TBPL2 TBR1 TCFL5 TCHP TDRD9 TECRL TENT5B TEP1 TESPA1 TFEB TGFBR1 THBS2 THSD1 TIGAR TLE5 TLK2 TLR1 TLR6 TM4SF5 TM9SF4 TMCC2
TMCC3 TMEM100 TMEM120A TMEM126A TMEM127 TMEM138 TMEM147 TMEM14A TMEM167A TMEM167B TMEM170A TMEM174 TMEM18 TMEM198 TMEM203 TMEM223 TMEM237 TMEM238L TMEM260 TMEM35A TMEM39A TMEM41B TMEM63B TMEM68 TMEM87A
TMEM94 TMEM9B TMPRSS4 TMTC3 TMTC4 TMX1 TNFAIP1 TNFRSF10A TNFRSF1A TNMD TNNI2 TP53INP2 TP53TG3F TPD52 TPRN TRABD2A TRABD2B TREX1 TRIM13 TRIM16 TRIM31 TRIM52 TRIM69 TRIM7 TRIP6
TRMT2B TRPM1 TRPM6 TRPV3 TSC2 TSC22D1 TSPAN32 TSPAN4 TSPOAP1 TSSC4 TTC4 TTLL6 TUB TUBGCP4 TUNAR TXLNG TYMS UBAC2 UBE2G2 UBE3B UGCG UGT2B28 UGT3A1 UMPS UNKL
USH1G USP17L2 USP17L24 USP17L25 USP17L26 USP19 USP50 USPL1 UTF1 VAPB VASH1 VCX VMA12 VMA22 WDR12 WDR37 WDR45B WDR62 WDR76 WDR81 WDR83OS WDR91 WHAMM WNK1 WRAP73
WRNIP1 WWC1 XK XPNPEP2 XPO7 YRDC YTHDF2 ZBP1 ZBTB16 ZBTB40 ZBTB5 ZBTB7A ZC3H3 ZC4H2 ZCCHC4 ZDHHC22 ZFC3H1 ZFHX2 ZFP36 ZFP36L1 ZFP69B ZFYVE21 ZFYVE28 ZG16 ZGRF1
ZMYM2 ZMYND12 ZNF10 ZNF263 ZNF268 ZNF341 ZNF37A ZNF385B ZNF396 ZNF418 ZNF451 ZNF501 ZNF513 ZNF655 ZNF675 ZNF711 ZNF750 ZNF777 ZNF804A ZNF83 ZNF91 ZNHIT3 ZNRF4 ZPR1 ZYX
